Organism: Macaca mulatta
Source: Gene Ontology annotations
Aspect: biological process
Evidence codes: IEA electronic annotation

Genes annotated directly: involved in, IEA (19):
TGM2 FGF1 VEGFA JAK1 FUT1 JMJD8 SMAD1 PDPK1 BMPER KLF4 CLIC3 FGF2 A0A1D5R8D2 ITGA5 TNN IL10 JCAD DLL1 DSG2

GO term: positive regulation of sprouting angiogenesis
Any process that activates or increases the frequency, rate or extent of sprouting angiogenesis.
Identifier: GO:1903672
Synonyms: up regulation of sprouting angiogenesis; up-regulation of sprouting angiogenesis; upregulation of sprouting angiogenesis
Parent terms: is a positive regulation of angiogenesis; is a regulation of sprouting angiogenesis
Regulates: positively regulates sprouting angiogenesis
